# metanephric glomerular mesangial cell development

Organism: Homo sapiens
Source: Gene Ontology annotations
Aspect: biological process
Evidence codes: ISS sequence or structural similarity

The process whose specific outcome is the progression of a glomerular mesangial cell in the metanephros over time, from its formation to the mature structure.

Genes annotated directly (1):
- PDGFB (platelet derived growth factor subunit B): involved in, ISS

Identifier: GO:0072255
Parent terms: is a glomerular mesangial cell development; part of metanephric glomerular mesangial cell differentiation
